throat
Homo sapiens, Harmonizome dataset GeneRIF Biological Term Annotations

1: The part of the neck in front of the spinal column. 2: The passage through the neck to the stomach and lungs. (BRENDA Tissue and Enzyme Source Ontology, BTO_0000828)

Set type: biological term
Association: gene-biological term associations from literature-supported statements describing functions of genes
Measurement: association by literature curation

Genes (7):
- B3GNT8 (UDP-GlcNAc:betaGal beta-1,3-N-acetylglucosaminyltransferase 8)
- BIRC5 (baculoviral IAP repeat containing 5)
- CD244 (CD244 molecule)
- CYP2C19 (cytochrome P450 family 2 subfamily C member 19)
- FUT2 (fucosyltransferase 2 (H blood group))
- HLA-DRB1 (major histocompatibility complex, class II, DR beta 1)
- PTEN (phosphatase and tensin homolog)
